microRNA set: AAAACCA
Species: Homo sapiens
Database: miEAA, miRBase Seed family mature

microRNAs (3):
- hsa-miR-548aa
- hsa-miR-548ap-3p
- hsa-miR-548t-3p
